beta-catenin destruction complex
Homo sapiens, Harmonizome dataset COMPARTMENTS Curated Protein Localization Evidence Scores

A cytoplasmic protein complex containing glycogen synthase kinase-3-beta (GSK-3-beta), the adenomatous polyposis coli protein (APC), and the scaffolding protein axin, among others; phosphorylates beta-catenin, targets it for degradation by the proteasome. (Gene Ontology, GO_0030877)

Set type: cellular component
Association: protein-cellular component associations by integrating evidence from manual literature curation
Measurement: association by literature curation

Genes (10):
- SIAH1 (siah E3 ubiquitin protein ligase 1)
- CACYBP (calcyclin binding protein)
- AXIN1 (axin 1)
- GSK3B (glycogen synthase kinase 3 beta)
- GSK3A (glycogen synthase kinase 3 alpha)
- DACT1 (dishevelled binding antagonist of beta catenin 1)
- APC (APC regulator of Wnt signaling pathway)
- AXIN2 (axin 2)
- CTNNBIP1 (catenin beta interacting protein 1)
- CTNNB1 (catenin beta 1)
